Organism: Homo sapiens
Source: Enrichr library Rare Diseases GeneRIF Gene Lists
Set type: genes associated with a disease
Resource: https://www.ncbi.nlm.nih.gov/gene/about-generif

Genes (30):
COL4A5, BCL2L1, MAGEA4, KDM1A, EWSR1, SMTN, ATF2, PATZ1, IGF1R, SMARCA4, CIC, BAX, LRRC15, CRX, NES, SIRT1, SLC29A4, CCND1, CLDN4, ANO1, NKX2-2, PHOX2B, WT1, FOXO4, SOX9,
SMARCB1, PRKCQ, SALL4, ALPP, COL2A1

Gene list: Desmoplastic small round cell tumor
